Organism: Nakaseomyces glabratus CBS 138
Source: Gene Ontology annotations
Aspect: biological process
Evidence codes: IMP mutant phenotype

Genes annotated directly (2):
- SET4 (Set4p): acts upstream of or within, IMP PMID:36108742
- SNF2 (SWI/SNF catalytic subunit SNF2): acts upstream of or within, IMP PMID:38632999

Further genes annotated to more specific terms (58):
- CAGL0B03333g
- YDJ1 (type I HSP40 co-chaperone YDJ1)
- CNB1 (calcineurin regulatory subunit B)
- ABF1 (DNA-binding protein ABF1)
- CAGL0H04411g
- HHT2 (histone H3)
- CRZ1 (DNA-binding transcription factor CRZ1)
- CAGL0L11792g
- CAGL0L02277g
- STH1 (RSC chromatin remodeling complex ATPase subunit STH1)
- CAGL0K01309g
- SLT2 (mitogen-activated serine/threonine-protein kinase SLT2)
- HST1 (HST1)
- CAGL0M05159g
- BRE2 (Bre2p)
- CAGL0B04675g
- CAGL0H03949g
- SGF73 (deubiquitination module subunit SGF73)
- CAGL0L10120g
- HSC82 (Hsp90 family chaperone HSC82)
- CAGL0F08569g
- RPD3 (histone deacetylase RPD3)
- CAGL0F05621g
- CAGL0L11352g
- CAGL0M03553g
- HHT1 (histone H3)
- CAGL0D06182g
- YKU80 (ATP-dependent DNA helicase YKU80)
- YKU70 (ATP-dependent DNA helicase YKU70)
- RIF1 (DNA-binding protein RIF1)
- SIR4 (chromatin-silencing protein SIR4)
- CAGL0G03465g
- GCN2 (serine/threonine-protein kinase GCN2)
- CAGL0J02200g
- CAGL0L05544g
- CAGL0D01826g
- HST2 (histone deacetylase HST2)
- CAGL0D05786g
- SIN3 (transcriptional regulator SIN3)
- CAGL0E00451g
- IRE1 (bifunctional endoribonuclease/protein kinase IRE1)
- CAGL0G09317g
- SIR3 (chromatin-silencing protein SIR3)
- CAGL0C03047g
- CAGL0E02585g
- HOG1 (mitogen-activated protein kinase HOG1)
- HHT3
- CAGL0M08844g
- CAGL0D04312g
- SIR2 (SIR2)
- RPB2 (DNA-directed RNA polymerase II subunit RPB2)
- CAGL0L04004g
- CAGL0J08030g
- HDA1 (histone deacetylase HDA1)
- CAGL0L02915g
- EPA14b (EPA14b)
- CAGL0C01925g
- EPA14a (EPA14a)

GO term: negative regulation of gene expression
Any process that decreases the frequency, rate or extent of gene expression. Gene expression is the process in which a gene's coding sequence is converted into a mature gene product (protein or RNA).
Identifier: GO:0010629
Parent terms: is a regulation of gene expression; is a negative regulation of macromolecule biosynthetic process
Regulates: negatively regulates gene expression
Child terms with annotated genes: mRNA catabolic process (24); negative regulation of translation (6); regulatory ncRNA-mediated gene silencing (5); negative regulation of gene expression, epigenetic (29); mRNA destabilization (2)
